# POU3F1-26484290-ESCSS-MOUSE

Organism: Mus musculus (genes given as human orthologs)
Source: Harmonizome dataset ChEA Transcription Factor Targets 2022
Set type: transcription factor
Association: target gene-transcription factor associations from low-throughput or high-throughput transcription factor functional studies
Measurement: association by data aggregation

Genes (1554):
AHCY SMAD6 C1QTNF7 IFNK VPS13A POLDIP2 ZDBF2 USP10 TMTC2 SYT4 CHPF PGAP1 PDE1A ATP13A3 INPP4B SCCPDH SLC25A12 IFT57 SLC44A1 VANGL1 COX6A2 COXFA4L2 ATG16L2 ESPN GUCY1A2
JUP F5 SPATA9 GPATCH2 IGFBP4 INPPL1 ARHGAP12 COL19A1 GALK2 KCTD4 DNAJC24 PHLPP1 CALCOCO1 CDK17 GLS2 PMP22 MTMR9 BTG1 ZFP69 NELL1 GRM2 NPL GPX8 SYT5 SLC17A9
DUSP14 SEC16A CLSTN1 SMAD5 FGF1 LSM6 ELF2 PDE5A PURB TPT1 KCNMB4 SCGN NEO1 FGF7 GNA14 GPR171 IRF2BP2 DSTN BAIAP2 ANO4 GTF2F2 ELFN1 VGLL4 HTR2A MARS2
GREB1L SUGT1 ZBBX QRSL1 SIX4 KIF5B SH3BP5 GOLGB1 LONRF2 MFN1 TRAF3 PHACTR4 GSE1 CRLF2 STMN4 EPYC MAGEB16 SNRPD3 COQ2 CCDC83 HMGA1 CRH WBP4 CFC1 ETFDH
UTRN DCAKD TACR2 SEMA6A DENND1B STX16 EPN1 ARNT NDFIP1 TROAP SRRM3 UCK2 ADRA1D NOSIP NUF2 ZFHX4 RPS14 DHX30 ETNK2 TRPM8 ZC3H12C NANS ARHGAP30 JPH2 RPL38
CDKL4 TRRAP RPL9 NKX2-1 PEF1 IL31RA ZFC3H1 HSP90AA1 GPR68 UBASH3A RIN1 CNTN1 MARCO GNB1L TRIM71 MRPL3 ARL4D OGN ENTPD1 MRAS ARL16 RABAC1 SLC22A8 BPGM ASNSD1
RPL34 RNF145 JAG2 CYFIP2 CSRP3 ASPH VDAC1 CLEC4F STX17 ARPC3 KDM4D SRRT ANAPC16 MAPKAPK5 TSPAN9 CDH5 RALGPS2 CYP11A1 EAPP PLAG1 OTC HDAC9 LRRTM2 AVPI1 ESYT1
ARPC5L PLRG1 CHMP4A KAT2A SLC30A4 ACOT7 IFT56 PPP1R9B OLFM4 ARPC5 PKP2 PUM2 ACTN1 WAC MNAT1 BAZ2A GNG2 DDI1 ANKRD9 CTDSP1 PLAA EDNRB DDX24 TSHZ1 RBM25
ACAD10 RIT2 RCE1 LIMK1 MYF6 LENG8 TRAPPC9 STMN2 RBM33 TRAF7 TUBGCP3 HDDC3 PCDH8 AP4S1 ABLIM3 EML5 GCLM IFRD1 NDUFB9 GLS SP9 NAGS RTN4IP1 COQ4 PPP3CA
EPN2 CHST12 CAPNS2 ARRDC3 ANK3 KCNJ16 NOC3L ETV6 HNRNPF PPARGC1A FCHO2 DACH1 MPRIP SLC36A3 PTPRZ1 CUL4B PTH1R RAC1 GPR137 RBM15 NDFIP2 BASP1 ENOX1 PAM PXN
GRIA2 XYLB RCOR3 DNAJC19 STRBP SAMHD1 TRMU LAMA5 POU3F1 DDX56 KCTD16 TTC32 ACADS TACO1 NOXO1 BOK NAP1L5 TOP2B GPR161 CRYM HAAO NXN ZFP62 KLHL15 RAP1B
MAP2K2 INTS12 KAZALD1 ST6GALNAC6 EFNA1 KNDC1 LRRC8D SHD PPP2R5A GORAB CSRNP1 TLE3 SV2C RFX7 SLC25A40 NUP93 SIRT4 WTAP ITGB8 PCBP2 GAB1 PARP11 ISM1 A2M SLC4A9
NAV3 ERI3 METTL14 SLC26A9 SAP25 KDM3A SNX12 ITGB1 LPGAT1 SLC12A9 TMEM107 FIBIN NPM2 SHANK2 PRRC1 AP4E1 NEDD4 PCDH9 NOL6 SUPT3H SDCCAG8 DDX50 ESAM ICOS FBXW4
LAMC1 ZFAND1 PIK3R6 PRSS8 ADAMTS8 FBLN5 GALNT3 LIN28A MTRF1L ANKS1B ITGAV GRIK1 EBF2 COL11A1 PLAT KLHL21 PRICKLE2 ERC2 HOXB4 ACSBG2 SNRPE PARK7 RGS7 CDC73 NOS1AP
IFNA4 THEM4 MLF1 ZHX1 APLP2 SMARCD2 DDX28 TMPO DENND3 BAG3 ARHGAP18 IL15 LAMC2 TOP3B OSBPL1A RBM14 MFSD11 MASP1 ATP6V1H SACK1C ENGASE RILPL2 DTX1 CCDC73 SLC7A5
NFE2L2 COQ3 AGK LHX4 CC2D2A DPH1 NEK7 KLHL1 NPNT ARHGEF18 NUP85 APOLD1 IMMP1L SLC35F4 CDK14 RNF5 COX18 ELAVL4 NCKAP5 CDC14B OTUD4 PITX2 TRIM67 TRAPPC3 EPHB3
SP4 PDE8A NPM1 IL10 LARP4B MEGF8 DSC1 FNBP1 SOS1 WNT10A LIM2 PTCH1 CYB5B LMX1B NR3C1 PAFAH1B2 AIG1 NOL11 SEC24A SDHB NSFL1C FGD1 POC1B HNRNPH1 PDCD7
UFC1 SOBP MTBP PVR RND2 ME1 TRIP4 LDB1 DPF1 LRRC17 BMP8A BARHL2 CTDSPL PTGS2 EFCAB10 CHCHD5 SMNDC1 TMEM100 ARID3A KDM5A PLEKHA6 FCER1G HMX3 POU2F1 FRMD4A
PIK3C2G TBL1XR1 QPRT POLR2A SHOX2 RELB LTV1 RSBN1 EBF1 IGF2BP1 DHX9 PBX3 CABLES1 RNF220 WWC2 SLC26A6 UBXN7 ZBTB7B DIP2A NDUFS1 DHX8 NOTCH3 PPP1R15B MYEF2 MXI1
CHD7 TIA1 RDH14 CCDC13 WWTR1 RGS2 LOC105377321 SGCZ TRHDE DPYSL2 PARVA ZC3H15 FOXB1 TSPAN18 MFSD2A DMAP1 FAM3C POPDC1 ISLR2 TXNDC8 RANBP9 GHR FBXO25 THRB MCOLN1
TLE4 UBAC1 RBPMS2 PRIM2 AMBRA1 PAXIP1 PLEKHA5 ZRANB1 ID2 GABRB3 RNASEL SPRY4 FGFR1 PRLHR GNAQ RAB11A CYP24A1 AACS PHF19 CRHR1 ABI1 CALM2 RABEP1 FAT4 USH2A
FBXL20 PATL1 CLEC11A CHN1 SH3TC2 STARD10 BAHCC1 ANAPC11 TSPO TEF HYDIN CDK12 TRIM8 CHGB BLCAP SRGAP3 QSOX2 JAM3 PSMA7 CLASP1 STMN1 PCIF1 CFAP184 PARP1 CDCA2
NDUFA3 DPT FOSB BCAS1 SLC25A32 ARCN1 PIN1 ATP6V1E1 REPS1 NSMCE2 PARP16 KDSR SPATA13 SACK1H HEMK1 DGCR6 WBP2 ANKRD44 IER5 MEX3B TWIST1 ELK4 CHD2 ATP2A2 HGD
CENPV LRRC57 JPH4 TSC1 GLCE RXRG PKNOX2 XYLT2 AMMECR1L CNTN2 CARNS1 AKAP9 IGSF21 POGK UTP3 WASL OLFM1 CBX6 KRTAP4-1 B9D1 PRPS1L1 EFHD2 C1QL2 LPAR6 GPAM
STK11 CXXC5 FAM169A GIPC3 DUSP6 ADAM29 PPM1F EVX2 CCDC148 SNPH SOCS3 MPZL1 RBM27 RRP15 SP2 OPALIN RPS6KA1 MYNN PBX1 DUSP7 CCDC124 HIGD2A SPATA17 XKR5 MEIS2
PIAS2 PIGM RRS1 KBTBD3 JAZF1 NRXN1 PCSK1 NFAT5 CCL17 ANG FZD8 KPTN NFATC4 TMEFF1 PNPLA8 PRKAR2A CBLB HEY2 GPR37L1 KRTAP5-9 ADAMDEC1 TJP3 FRAS1 GGNBP2 CCNT2
PARD6B SDHAF1 RTKN DNAJA2 PAPPA2 WWOX CYP11B1 OLFML3 SLC19A2 SGSH NVL ENHO NLRP14 PEX7 CLDN12 FAT1 TNNI1 CDKN2B CDHR2 RNASE12 NMNAT2 KIFAP3 CNTNAP4 AP3B1 YIPF2
TSN FIBP ENPP7 SLC25A23 MTA2 NAA50 DLL1 ESR1 ZFHX3 DHX33 ADO RAB3GAP2 GRM8 SON ELF1 TECTB PCDH10 TYW2 NR2C1 DCST1 UPK2 IKBIP SP6 CD44 PAX5
NMU SEMA6B CLU FUT9 ARHGEF1 TBCK TJP1 CCDC85A ADAR CLCN3 ROBO2 CBR4 CDH3 MAP3K9 SPCS3 ACSL6 CNOT12 HEXIM2 CCDC121 RABEP2 SEMA4B SLCO4A1 WDR64 DPYD SLC25A1
RGS5 TET1 CNNM3 FBXO47 S100G OGDHL XPR1 ABTB1 MSTO1 ACO1 CBLN3 NFE2L1 STRN EGR3 UBE2K POLR2J UAP1 ZBTB2 RIMBP3 PSMB2 RAB11FIP1 LPIN1 ZSWIM4 CCL15 NDUFAF1
OLFM2 GRIK3 AICDA FMN2 SORT1 PDC NUB1 ABCE1 LATS2 DNAJA1 LIMS1 COCH TIGD2 TLX3 RPS19BP1 ENO4 KRAS PGM1 CHMP7 PHF12 CCDC97 ABCA3 ACBD5 PRDM11 TUSC3
ALB CCDC122 LRCH1 RPL13A CNOT1 FCAMR ACOT4 RFFL SEMA4C MIPEP EGFLAM MDK TLN1 TTC9B ACKR2 NAB2 CDC42SE2 PHF21B SHISA4 ASAP2 TSPAN8 RAVER1 BIRC2 SOX2 B4GALNT4
MTMR11 PCYOX1L B3GALT2 SIPA1L3 ANKRD37 INSL3 POU3F2 GET1 ENAH WDR31 KLF9 RHBDD3 PNOC CACNA1H DAAM1 SLC5A7 G3BP2 RNF7 SMCHD1 PRNP CORO1A FOXP2 RAD18 STK38 RNF31
CENPB NCOA2 MTF2 LEO1 OPN3 TNFSF4 PRDX6 EPAS1 SLC45A4 KIF2C ZCCHC9 ISCA2 PSMD14 PNN FEM1B CD84 POU5F2 KCNQ4 PGBD1 PTK7 CDKN1C LTBP2 ZSCAN2 MC4R CRB2
AARSD1 FZD5 SF3A3 STX18 KIF24 RPS15 RNF157 DVL2 IL12B NUDT16L1 RALYL CDK2AP1 PDCD5 CAPRIN2 SORD NELL2 LRRC25 PTOV1 ANKRD52 RFC5 OGT MED4 SSTR1 SYNJ1 PRKAG2
UCKL1 NBR1 GRN DDX10 LIPG CDH7 MRPL19 BPTF GLT8D1 TCEA2 RSRC1 ALK SUV39H2 SALL1 MRPS31 YWHAB SNX24 DPP10 NDN MYO3B PTPRK SLCO1C1 SLC23A2 NAB1 PDP2
EGR1 KPNA1 NDUFS8 TMEM184C KCTD9 SLC3A2 GNG7 MRPL45 CMTM6 LPIN2 CORO1B TNRC18P2 EYA2 POU3F4 MOGAT2 FKBP3 TOR1AIP2 MAZ ESCO1 CREBL2 ARHGAP27 ADAMTSL5 CITED2 PITPNM3 DHODH
ACSM4 EML1 SERTAD4 DLAT NT5C3A LRCH4 RANBP6 KCNK9 PRMT5 SPG11 POLG TNNI3K PGLYRP1 TMEM63A FOS ILF2 P2RX4 MRPS14 ZSCAN21 PLIN3 GABRB2 ENPP4 CPVL ZIC1 SEC24D
IGF1R FGFR2 SEPTIN9 GNB2 NIPBL IMPG1 MAPK4 TRAM1L1 CTBS POSTN PLEKHB1 DCTD CTCF CD244 ASB4 ATF3 RARRES1 TBCA CRLS1 DXO THEMIS AQP8 DNAJC7 POC5 SYT14
SPSB2 DUSP12 NUCKS1 CNIH3 NTSR1 POLG2 MUC20 ARHGEF12 POLR3GL RPL22L1 SLC22A12 CHTF8 KLF12 GLIS2 SH2B3 ZDHHC14 TUBA1A CAMK2G MAPT CCDC8 NSMCE4A EPHA3 MAEL CSRP2 SMYD3
MGAT4C SECISBP2L REEP3 IGFBPL1 ACTR3 CAPN11 ALG10B KBTBD2 CDH11 ROCK1 ISG20 DMTN CACNG5 PDE2A SMC2 YEATS2 RAB4B RIBC2 MRPL36 SNTN CEBPA TBX2 REEP4 KIT MCC
BSDC1 EXT1 SURF6 CLTC LRRC42 TMCC3 PLA2G4A GTF3C6 CADPS TCF3 UNC119 GTF3C3 EIF1AD NOBOX PLXDC1 PPP1R14B CWC15 TSPAN7 DDX6 SLITRK5 PTRH2 PCDH17 CNTN6 SNN KLF1
MSH5 HIPK1 SNTB2 CDR2 RNF11 TMEM185B GNAI2 CDS2 SPRED2 SOX21 NPC1 MGAT4A PTMA ELL UNC50 POU6F1 EPHA7 MET NUDT18 GGA1 CLCNKA HACL2 TATDN3 BCL9L FAM163B
VPS13D BCAR3 ZC3H7A CYB5R2 PSMD1 PTPRM CAPN8 RBM28 ATP6V0A1 RHOF NUDT1 GRAMD1B WIPF2 PPP2R2A TMPRSS12 ZCCHC2 DDX54 MSH4 STAC ACVR2A ETV5 PDP1 RBM34 SMARCA2 VTA1
RAB3C EFNA5 TRIM45 NME7 UBE2D1 RPGRIP1L RADIL SND1 GPA33 MAGI3 TRIM55 PAK1IP1 TMEM41B VSIG8 PDSS2 NPY LEFTY2 ARL5B BRD4 NUDT6 IL17RC PEX5 TCF7L1 CDH1 LIFR
GNAI3 UCK1 RIPPLY3 HIF1AN HIVEP2 CPSF7 DPY19L4 ING2 SPR SLC16A13 HNRNPM SNX6 AKT3 SIAE DOK5 BFSP2 CMBL SLC25A37 ACER1 NR5A2 SURF4 RHOBTB3 ARRDC4 ERCC2 CTTNBP2NL
BBS2 TSFM COL15A1 LIN7A LSM14A CD63 UBE3C KDM6B VAMP1 OTOS MSI1 SKIL CTSK SH2B2 JOSD1 ZBTB38 TTC29 SQLE TNIP1 TRPV2 PDZRN4 KCNC3 DAZAP2 IER2 CEP97
PLCB1 KCTD19 RORA INHBB CHRNA1 PTP4A2 SSH3 AHCTF1 PLAU SUFU ARHGAP26 KMO CHD8 GTF2H2 SACK1B PSMD11 ADAM28 MIB2 RTKN2 PPIP5K2 BCL11B PYGO2 MRPS10 TRIM60 CALM3
MMP27 TMEM101 RBM38 MACROD1 MRPL37 NAT10 ZFP64 DNM3 NHSL1 COLEC10 EBAG9 SLC39A13 IL3RA HSP90AB1 CBLN4 USPL1 CTBP1 KIF16B MAK16 NR1D1 LYSMD4 ZFPM2 GPR151 SCHIP1 PELI1
VTI1A NR4A3 DPYSL3 TSKU RINT1 DRG2 CNDP2 FYTTD1 DCP1A HEATR1 PBK PTPRS SPRED1 FBXW7 FBXO28 GALNT1 FUT8 MPPED2 ELF3 TTN KDM1A DHCR7 RTN3 ADRA2A ADORA1
RFC2 ARMC7 NGDN AGBL5 TLL1 WDSUB1 P2RY1 FBXL3 EOMES VSTM2L EDARADD RAB19 LYRM4 ZMYM4 SLC35D3 TRIM27 PLCE1 LCORL ARMC5 MANEAL CCDC66 GM2A ERAP1 MYBL1 PTPRJ
TRIM58 ZC3H14 SAMSN1 ALDH1B1 DSEL IFIH1 DHRSX AP2B1 POLR3E TDRD6 SIX1 TTC1 PLXNC1 SPAG7 COG3 NUFIP1 DLX6 GATA4 CFL2 TRHR PCDHGC5 ABCC10 RNFT1 OSMR BIRC6
PHF3 ABT1 HSD17B12 IQSEC1 EIF4EBP1 CITED1 DAP3 LAG3 ATXN7L3 DOCK5 GINS2 RAD23B CNDP1 PYGL ELAVL2 GSTT2 RAB33B NDUFS7 INTU ZFAT ADD3 RGMB NUP54 RABIF DKK3
DUT ITGAL LACTB TM2D1 RILPL1 SEPHS1 CHAF1A MRPL38 RPE HIC2 TCOF1 NDUFS2 PWWP2A GLI2 B3GALNT1 RRAS RNF169 NEGR1 GCAT AP3M2 NFIA AP2A2 FRZB NR2F1 LIMD1
NOTO KDM3B SETD7 RPL3 TMEM37 KIF13B DDX46 RIC8B NEUROD1 DCAF5 NCAN BEND3 IGDCC4 MEF2D PHC1 LONP1 NRCAM GLB1L CPA3 KRR1 ZFP37 SALL3 SPHK2 ATP6V1D PTGFRN
SPC25 IL22RA2 ANGPTL6 SETD5 GLMN MRPS28 SLC25A30 GAD2 CAPZA2 CELSR3 FLRT2 PHLDB3 PRKCI FMOD RSPH1 CRIP2 CD247 LGALS13 CDH9 BSX ASH2L RNF152 UBE2F RARG ITM2B
GNRH1 APBB2 TTL ZBTB45 ST3GAL2 CACNG2 GLUL DLEU7 KCNIP1 SESN1 XKR7 MLANA HS3ST3B1 VIM LRRC36 MYC PBXIP1 WNT2B ABCA6 SPRY2 KCTD12 FBXO32 RASGEF1B G6PC2 ESF1
MBNL2 ILKAP SLC35F2 UGCG ABCG8 LRFN3 CACNG3 JARID2 ARIH1 DDX21 GABARAPL2 SDCBP SLC27A1 SCUBE3 DMRT3 DCBLD2 GFRAL COX5B ZFP3 RPL27 OSBPL9 KRT73 ANK2 GATM KANK2
GNE EMILIN1 CNST CD276 KHSRP DACT1 TCF21 MMRN1 LMNA CADM3 DIS3L KRTAP4-16 KYNU REPIN1 MAPK6 IYD MMAA DAB1 LIMA1 PSMD2 LMTK2 CRY2 CHIT1 SRP9 OC90
BTBD1 PREP AGTPBP1 JAG1 FLRT1 CDH4 AP3D1 KLHDC2 SMG7 RHOA MEPCE ECH1 HMGXB4 BTBD19 ST8SIA4 SLC8A2 CCNC SIX6 TECR TMPRSS2 PCSK5 TRIM16 STAMBP MACF1 PRRX1
DEPDC7 AHI1 SMARCAL1 UBR2 PDXDC1 EPHA4 CR1L HHAT FZR1 TSEN15 GLO1 UBL3 UNC5C RNF2 CHMP2B SRL TOX ERG DNPEP TOR1B ARHGAP29 PRTG UST HDGFL1 E2F1
POLR3D SFMBT2 CPEB4 INTS7 KLF7 KBTBD12 KLHL2 NPAS4 TOX3 DENND4C DNAJC15 ERICH1 MLLT11 CFTR ARID1A PTPRD TCF4 CAPZB LOXL2 GPR26 ATP8B3 CIDEB MYCBP2 ACACB NINL
SPSB4 SV2A KCNT2 ZCCHC3

Study: PMID:26484290
